Organism: Mus musculus
Source: miEAA, miRWalk GO mature

microRNAs (4):
- mmu-miR-324-3p
- mmu-miR-758-3p
- mmu-miR-34b-5p
- mmu-miR-362-5p

microRNA set: GO0045046 protein import into peroxisome membrane
